dorsal cortical nucleus of inferior colliculus
Mus musculus (genes given as human orthologs), Harmonizome dataset Allen Brain Atlas Adult Mouse Brain Tissue Gene Expression Profiles

Set type: tissue
Association: gene-tissue associations by differential expression of gene across tissues
Measurement: gene expression by in situ hybridization

High expression (1109):
MINPP1, OSR1, ADAMTS9, UBQLN2, RAG2, PIGC, SPECC1L, SPO11, CCIN, RDM1, IRGC, NEK8, IGDCC3, RNF186, LRRK1, CASP8, LRRC14, FABP6, YEATS4, ZNF566, SSPN, CXXC4, GPAM, FAM20A, EBI3,
LIMS2, SERPINB12, CFP, TSLIG1, FCF1, RNF144A, LOC102723903, SRD5A1, EIF5B, NAA50, ZNF804B, SERPIND1, ZNF354B, PDE3B, CD3G, NKAIN3, PGC, ZBTB7A, PPA2, POFUT1, SLFN5, DENND4C, SH2D3C, HP1BP3, MCM4,
RPA2, CCNL1, TULP3, WRAP73, IBA57, ARNT, SMARCD3, CST8, GFRA3, RALGAPB, PGPEP1L, RAMP1, LRRC14B, MTBP, ZC4H2, FZD6, PRKRIP1, ITGAD, CYP4F2, KPNA6, ADPGK, TLE2, LCTL, PLXNA1, CA5A,
CXorf66, ADAM32, TAAR6, NPL, TRIM63, SLC6A18, OMP, ATP7B, NYAP2, EPGN, TREH, TSKU, GSTCD, NHERF4, SCN7A, OGFOD2, PCDHB5, LMF1, ELF3, ATOH8, BICRA, HABP4, SCRN2, MRC1, CCR2,
SLC7A11, GPR33, MPP4, CHRNA7, C10orf71, CIB1, WBP2NL, ERG, SSC4D, METTL5, ITGAX, SACK1G, CFAP300, SERPINA5, MEOX1, STMND1, PALS2, LYRM9, NSL1, XRCC1, PRSS22, GFRAL, VAX1, PAK4, DNASE1L1,
SP1, OR1D2, SH2D1A, CCL3L3, PPT2, LYSMD3, VPS50, TNFRSF11A, LPAR5, PADI2, DDO, HTRA2, CHCHD4, ARHGEF15, DNMT3L, TRIM10, OR52D1, FERMT2, OR4N5, CCDC71L, TAF15, ZNF426, DYDC1, SLC27A3, EMP2,
MAB21L1, CALHM6, GATAD2A, LINGO2, MICALL2, PLSCR5, RBPJ, ZNF780B, ELP6, CD247, HCAR2, NUDT13, LSR, TGM5, FIBIN, NEURL3, ZSCAN29, ZNF800, WASF2, MAGEB18, ZNF296, MAGED1, MYNN, LHFPL4, TMPRSS11E,
FANCB, SLC61A1, NUDT16L1, CYB5D1, KREMEN1, TKTL2, ANKRD39, LAS1L, FGF23, TCHHL1, STPG4, RGCC, ANXA1, POLK, NCF2, PRKD1, TIPE1, CFAP410, RSPH14, CLCN7, CPSF6, UCN, CYP39A1, RAB34, C18orf54,
NFRKB, ATM, TMC3, DPEP3, KCNN4, CAND2, ELMOD2, FMO4, MALT1, CD53, CCR8, DNAJC11, LARP6, HDDC3, DDX56, ZNF799, KAT2B, ZBTB7B, SRD5A3, SLCO2A1, GRM6, CYP4A11, WDR43, ADH5, COIL,
LYZ, NT5C2, RNF111, ARHGAP29, CHMP4C, ANGPTL7, HYAL4, OTX2, ADGRG3, TMEM260, CYP2C8, TFAM, ZNF616, C19orf44, PCDHGC4, SCARF1, MEIS3, SHARPIN, C16orf78, FAT4, GDPGP1, TMEM39A, PUS7L, NAIF1, OR13J1,
RFX1, CLPP, KHSRP, IRX1, MAD2L2, GPR75, PSMC3IP, CSTPP1, ZFAND4, TMEM132D, ZBTB42, ZFHX3, LTBR, KRT6B, PEX7, UNC80, TMEM247, WDR25, FANCI, MGAT2, FARP1, OR6A2, RCN3, SIRT1, TMEM106A,
WWTR1, CEP57, SMO, TRIM6-TRIM34, RMP64, TICAM2, SHOC1, TAFA5, FREM2, EDARADD, EXOG, RIPPLY2, LHX9, XRN2, HOGA1, CTRL, GUCY2D, DUSP12, TCF23, LRRC8D, PSMB11, CXCR1, SOX15, PFKFB1, TNIP3,
COLGALT1, KLHL10, AP4S1, HYKK, KLF15, KEAP1, ANGPT4, CIITA, SMARCA4, OR3A3, PTX4, CCR7, ZNF91, PCLAF, UAP1L1, ZNF516, ACOT9, SYCP2, ZCCHC3, VSIG1, KRT71, SPTSSB, SLC66A1, CCNB2, H2AC15,
ACER3, PLD5, ATP13A2, RFT1, POLR2H, FANCC, MST1R, PRG2, ARFRP1, ZSCAN5B, RGMA, OSR2, APBA3, MNMIP1, ZNF790, PIK3R6, MANBA, CEBPE, STAT5A, DSG4, C14orf119, BET1L, ADAMTS6, EMC10, PFAS,
LCN9, FMC1, GDF2, TMEM17, FLRT1, LRRC63, LAX1, SRSF11, GGCX, IDI1, SEC14L3, SDSL, ACTRT3, RMC1, EPPIN, SLC39A8, MYOT, BTNL9, HAUS7, PLA2G2E, ZSCAN26, CES3, FGF8, CYP7A1, MAP2K7,
C3AR1, LOC728637, SST, PRKX, TBX3, TMEM221, CBFA2T3, RAD23B, SLC16A5, CASP2, DNAAF6, NEUROG2, AGO3, RHBDL3, TET2, MRGPRX3, SDF4, SLC2A1, PNLIP, ZNF385A, SERPINA11, IGSF8, SUSD2, UBE2T, DOCK7,
KLK12, CNPY4, SOCS3, RUNDC3B, PGF, GPR18, STK31, KRT81, DNAJC4, PLA2G3, C7, MYOD1, GABRB2, BMP5, MIER3, POLR1C, ITM2A, ADAMTSL1, LRCOL1, C16orf86, MRPL24, NRG3, MCUB, BTK, SACK1F,
APH1B, OASL, PDIA5, H1-6, GSTO2, BMF, ARID5B, ALDH6A1, AXIN2, HOXB2, BCCIP, PITX1, ACSF3, TRIM42, PRMT2IP, UBAP2, TIE1, CYP4F12, NDST4, STON2, JADE2, SS18, XCL1, TLN2, CNTN6,
HOXD1, CYB5D2, FYB1, SACK1D, KLF2, BCLAF1, RBL2, IK, SLC35D4, MPST, GNA13, GDF6, RAB33A, YARS2, CAVIN1, SDR42E1, HPX, MEIOC, PLA2G4B, CHODL, PIGV, TEAD1, INPP5D, LTBP1, ZNF559-ZNF177,
KIF2B, RPL27, SH3RF3, NINL, LPXN, ERRFI1, SPACA9, CPXM1, NUBP2, CACHD1, ATP7A, OR4E2, PTPN13, ZNF608, FAAP20, PCDHA6, FSIP2, P2RX2, NFKB2, IER3IP1, LAMP3, ID3, LRG1, TRERF1, MTHFS,
PTGS2, PTGR1, SCGB1A1, PM20D2, IL21R, MZT1, NRSN2, MAP4K1, C1orf174, ARHGEF10L, IGFBP1, GALK2, TPCN2, DOK3, BLZF1, MARCHF4, UMOD, RHOC, EFNA2, RCOR2, CPNE3, PEX11A, JADE3, GTF3A, KIRREL2,
TNRC18, SH3RF1, WRAP53, JPH2, SSPOP, JSRP1, CYTH1, ANO1, CASZ1, KDM4D, FOXF2, NXN, GRK4, SPOPL, GHR, SCGN, KRTAP15-1, CHRNA9, TSPAN8, CLEC12B, CIDEA, LMAN1L, MBD4, GPR15, FABP4,
TSPAN32, SPACA7, CUBN, AGR3, SBK3, HAUS5, CYP24A1, C17orf75, EFHC2, SLC30A5, MROH6, SAPCD2, TRIM31, LRRC38, KLHL36, OPN4, INSM2, H2AZ1, TIPRL, ZFP36L2, ZMIZ2, PLPP2, IMPDH1, NMU, CCDC178,
B3GALT4, HIPK2, ITGBL1, NR1I3, HEPHL1, FHIT, ATOSB, SLC18A1, SLC41A2, CDCA3, GABPA, AQP7, SLC22A6, ANKDD1B, RPL7A, BICC1, CFH, CARMIL2, DVL2, C2orf76, GIPC2, SLC12A5, PCM1, GAB2, CD34,
MAST3, RASGRP2, C8B, PGM3, VSTM4, AIF1, OPHN1, RPL13, H1-2, GP9, SCARF2, CBLN2, ACSL1, ALPK1, KMT2E, EPAS1, MCCC1, POLM, PKD1L2, AKT1S1, TCFL5, RBM34, RNF43, BDH2, TNFAIP2,
RTCB, MATCAP1, SF3A3, ZNF567, SLC25A27, C4orf46, RAD9A, DCLRE1C, HSD17B1, OR9Q1, EMC4, FMOD, SNX33, KDM5C, RGL3, HOXC12, CDK15, MYL12B, HOXD12, SHB, RAB23, GIGYF1, POLDIP2, CHAC1, LRIT1,
FGD1, MYOC, TCEAL7, TXLNG, KDM2A, UBE2D1, RIN3, MLLT1, OPN1LW, GPR143, SLC19A3, HAO2, RAB11B, TAS2R39, KIRREL1, ITGA11, TMEM109, SOX8, C11orf65, SAXO1, TAOK2, CTSK, FAM78A, SMOC1, RASAL3,
SLIRP, C2CD4C, GLOD4, NOC4L, LAT2, CENPH, PADI1, CCDC13, HAAO, ZC3H10, USF2, MAFK, MS4A8, UBE2E1, HOXA3, ZIC3, GATA3, FARSA, CCDC93, GPR179, MAMDC2, MAP10, LY9, HS1BP3, TRAP1,
KCNA2, SELENON, CYP2J2, RRAS, CCDC61, FXR2, SOX18, MCMDC2, PHLDA2, ODF4, SLC35F2, RNASE2, AGO2, CD46, SLC16A1, DPY19L4, OR6B1, DUSP9, TMEM177, KRT14, PRF1, ASF1A, SLC2A9, EID1, ZNF565,
BSX, LOXL3, YTHDC1, ABCB7, FSHR, ZFP41, AP1G2, PLK5, TRIM66, C1orf50, SYF2, BCLAF3, PMM2, BGN, RRP15, ACAP1, CACNA1S, CYP7B1, FBXL7, G6PD, PPARGC1B, ZNRF4, SIN3A, UQCRQ, UBQLN3,
SDAD1, PTPN14, MAFF, RPL17, SLC35D1, SOS1, LEMD3, HIF3A, RPS17, B3GNT7, GTF2E1, CD300LG, ALDH1A1, DDX42, PTPN9, LOXL2, NOL10, S100A8, C6orf15, TRUB2, INHA, KEL, IER3, PROM2, PALM,
POU2F3, DOCK11, PSMF1, SERPINF1, DPP7, LAMTOR1, PRR9, BYSL, WDR45, CPSF1, SMAP2, USP51, ARHGEF6, BCAR3, TEX44, UBE2W, YES1, TLR9, SUSD4, SHISA5, KLHL22, LITAF, DDX50, OXGR1, WDR83,
GLTPD2, MTM1, STAB1, SIM2, DBT, SH3BP2, CASQ1, DNA2, RAB28, AHCTF1, RAPGEFL1, NOTCH2, ID1, PEAR1, SOX14, UGT2B7, TM9SF1, ZNRF1, SH2D7, OCLN, LIN9, INTS12, BPIFB3, PRDM16, EGFLAM,
ABRAXAS1, PLEKHM3, MBD6, MMP2, TRIOBP, JAK2, FMNL3, IL6ST, ICAM1, IL7R, CIRBP, KCNK4, NFE2L1, SEPTIN6, BTN2A2, SPAG9, SLC1A5, IRF2, ABCD3, BARHL2, EDEM2, PADI4, GIMAP4, FKBP15, PKD2L2,
HCN4, TMEM150C, MAVS, SPAM1, PRICKLE3, CPED1, SLC71A2, PNLIPRP1, MRGPRX4, OR4D5, EPCIP, TRIL, DNAJB7, ARAP1, ADAM12, KCND3, TTK, TMEM42, NUDT18, HPDL, LDB1, EPHB1, EN1, AHR, CLCN1,
SLC11A1, MRGPRG, FADS2, SPAG5, MAP4K4, EIF4EBP1, NOL7, PLCB2, CD300E, C5AR2, OPTC, PREX2, DYRK1B, REM2, SHLD1, BNIP3L, MYO1B, RSAD2, SLCO1B3, HTT, SS18L2, ESPNL, CRAMP1, HNF1A, LINGO4,
RHBDD1, PHF2, ANKK1, PTGER3, LOC102288414, SMCO1, IMMP2L, UTP3, DIAPH3, TBL1XR1, DNMT1, DEF8, AGL, LIMD1, C6orf163, GPR63, MAP3K14, SLC6A14, CEPT1, GPATCH2, ICMT, SSH2, PDX1, DNAL4, ZC3HAV1L,
OVCH2, EQTN, CNTN5, RTL6, KLHL28, RPSA, CYP26B1, BORCS6, ACSBG1, STARD5, EPB41L2, PCDHGB7, CHRAC1, ZNF689, UPB1, FAM151B, TRIM29, MC3R, DCC, ATXN3, OR1S1, SNX9, FBXW8, CYTL1, WLS,
SH2B2, SMAD1, AKAP8L, TLCD2, UCHL3, TG, ZNF777, HOXA7, SEMA6A, RPL13A, OR6S1, CRACR2B, TMEM94, CNPPD1, DCLRE1B, JRKL, CDCP1, TATDN2, CCDC187, ASGR2, THBD, PAQR6, NPY, PEX26, UXT,
CYLD, LCORL, OR13A1, PLP2, NINJ2, PYCR2, ITGA8, ANG, WDR82, CDHR5, TRIM21, TNFRSF13B, DPYD, ODAM, COL4A5, TWIST2, RPS2, CMKLR2, CABCOCO1, FBXO4, DCST1, PPEF2, BTG4, SRSF10, NIPA2,
CHST3, NOP53, CAPN5, OR2C1, KCNA6, GPR26, UTS2B, C1QB, ATXN7L1, FGG, EXT2, GYPC, DNAJC17, TECR, SWSAP1, B3GNT3, ZC3H7B, COL9A2, SLC25A19, POLA1, ZFTA, REG1B, PPIA, DNM1L, MCM7,
SOCS4, MYL1, MEI4, RIDA, TMEM168, MZF1, TMEM250, DDX17, SETDB1, MRPS15, GRIA4, UGT2A2, ATF7IP2, VWF, IL10RB, NALCN, ZFPM2, DHX36, HBEGF, HMGCL, ACVRL1, MSR1, PRCC, VSIG4, CSRNP3,
SLC25A45, C11orf58, PCCA, RICTOR, NKTR, RIPK2, RBIS, NETO2, DEUP1, NDST3, OSBPL2, TOP2B, MPIG6B, PLIN4, IGLON5, MPP7, TCAF2, TPD52L3, SLC9A5, PTGER1, DDR2, MATK, SYS1, ZBBX, CHRNA3,
ZNF473, CNTN4, EML5, STOX2, PRDM6, SLC6A12, TTC4, KATNB1, PRDX6, STAG2, ABCC10, ABHD14A, BBS5, MED19, KLHL34, NECTIN2, DNLZ, PDGFB, PISD, TBC1D10C, SPRYD3, ADARB2, SOD3, SPRED3, EPHA8,
BMP10, CDHR1, KYAT1, SLC25A18, IFT70B, MRFAP1, RIIAD1, FNDC11, KRTCAP3

Low expression (491):
TRAPPC2L SLC25A22 LARP1 GCC2 XDH TRMT5 TBC1D9 PAN3 FGFR1OP2 THOP1 POC5 ERCC3 TMEM87A SETD5 VPS4A KGD4 CEP95 RNF224 RAMP3 ILKAP PCGF6 UBE2V1 COX10 SNRNP27 SEMA4A
C3orf38 NCSTN NMB MLF1 ZBTB48 TOMM6 MPND NUDT1 LTO1 EMC6 PRKCZ CHRD CISD2 RAB3B VPS13C XRCC6 TNFRSF17 DNASE1 IPO11 TFAP2A E2F4 ACTN4 KTI12 ZNF449 PPP1R3A
LDLRAP1 CBR1 JKAMP FAM199X YEATS2 NFYB RBBP6 CDC34 CD4 TP53INP1 ALDH18A1 CSNK1G2 HINFP YAP1 TMEM147 C15orf40 ANKRD49 CCL21 NPHP4 IKZF4 F2 OCRL ILF2 COMT METTL6
SERPINB13 ZBTB18 DSCAM ADRB1 LMAN2L THRA LHX4 GALNT11 MGAT4A S100A5 DGKK NUP43 MAPRE1 PHOSPHO2 EMG1 PLEKHA1 TLE1 NCBP1 BRAP NUP42 SPINDOC GTF2B MAT1A ICOS RABL2A
LNX1 SPTLC1 MEP1A AVPI1 ACTG1 CRIM1 NSUN2 IL17B ACADS GALK1 RBM11 DUS1L FDX1 NOL3 NOC2L RCCD1 FIS1 EFNA3 SCARA5 ZHX3 PDZK1 BCL2L2 P3H1 ARF3 FBXO8
EIF2B4 C19orf47 ABRAXAS2 ZNF112 ENTR1 CCDC157 MRPS28 RIN2 PIAS4 TDRD5 MBTD1 ACTR2 EDAR EXOC7 RPN1 DSG2 OLFML2B RNF167 CREB1 KCNJ6 RPS6KB1 SFSWAP NGFR EI24 PELI3
COL4A2 C1QBP ZNF24 CLIC5 GPR3 NAALAD2 LARGE2 PRSS12 NAA60 CISD3 LLPH TEX10 APOM CNOT1 CAMSAP1 MELK SPMIP10 SRMS QTMAN YBEY USP48 SF3A1 PPP2CA SMIM8 CMAS
GNPDA1 LMBRD1 RFK ATP6V0A1 NHLRC3 NIFK GTF3C2 PAFAH2 ESRRG ISY1-RAB43 BAMBI GTF2F2 NHP2 OMA1 LIME1 MTF2 VASH2 AMDHD1 COPS8 ATP11B KRT23 NRG4 TXNDC9 HEATR1 NDFIP2
UBE2F NTF3 VILL MRPS31 LANCL2 XBP1 TCIM CCND2 AP3S1 SMIM20 KLHL24 MED23 SLC5A2 EFHD1 SCRG1 RAB24 AMIGO3 RNASEH2A PRKAG2 HIP1 MYH4 HELQ RWDD2B RILP NUTF2
UCP2 MICAL2 SLC44A4 CPSF3 HSD17B7 FBXO45 ARHGAP25 OS9 MCEE CASP6 PFDN1 IDH3A ASCC2 EIF3B CLOCK SLC35F5 CDH16 LCMT1 RAD54B NME1 TERF1 DSC2 FKBP8 SDHA C3orf70
EIF3M JARID2 SEBOX MTF1 GCLC NELFE GET3 TOMM70 SPATS2 MRPL20 CCNH MCU TMEM186 FABP3 IL11RA PALMD KCTD6 WDR41 TGFBRAP1 NLE1 ARMH4 CA4 RALA ERICH1 MYO1C
FAM178B NVL SIDT1 LRRC57 CDRT4 HSD17B13 PROZ EIF6 CFAP77 AP2S1 C8orf33 SLC36A2 DHX30 RAD54L CSNK2B TASP1 TRH SIRT5 CTC1 TM6SF1 CIAO2A ACVR1 UCKL1 CS ABHD5
FAM174C STX11 FHAD1 RREB1 DYNLT4 CMTR1 BUB1 MRPS12 THOC3 IDNK APH1A TMEM39B SLC4A8 SEMA5A MIS18BP1 HAUS8 SLC10A7 ALDH16A1 PEAK1 TSEN34 KCNH3 SMURF1 EPX ERP29 BBS7
PRKCI ZFAND2B C1QTNF6 AMER1 GABRP KIFAP3 PNPO MRPL27 SLC17A8 SPMIP5 DTNBP1 PEX14 ELK1 MTRES1 TSPAN12 ENKUR P2RX3 ELOVL7 DNAJB11 TUT7 PDGFA FOXL1 BAG2 PCBD1 SYNCRIP
ACY3 UBQLN1 NCR1 AGAP3 MRPS18B CLCF1 AP4B1 ZNF148 ABHD16A GDAP2 DHCR7 GEN1 OXTR SETD7 CORO1C MAGEB16 VPS37C IKZF1 PWWP3B PAFAH1B2 FAM149B1 PLXNC1 RPS13 RBP3 WDR4
POLE3 GLS TSSK2 HRAS KMT5C C1QTNF7 TMED4 NRCAM MTMR6 XXYLT1 ARMH3 PFKFB2 CDK2AP1 RPP40 PRSS23 CREM CLIP4 AQP9 MPDU1 USP1 UBIAD1 PTK6 BBLN DDX19B GOT1L1
CARM1 TBXAS1 NDST2 ZFC3H1 TMEM50B MAPK6 TOMM20 DNAJC15 PRDX2 TMEM125 VPS72 CAAP1 SOSTDC1 FGFR4 MSH4 RARS2 IL1A TAX1BP1 B4GALT3 NANP DNAJB4 ZNF638 TRMT2A RNPS1 C2orf80
APEX1 NEK2 LARP7 PASK DEPP1 AP1M2 HAND1 SBNO1 TMEM208 PLCD4 RBCK1 SYT4 QTRT1 POC1A CIMAP2 SLC22A14 PRELID3B RABEPK H2BC10 PHF21A TEX35 RNF103 OR6F1 EIF2S1 HSD3B7
TRIM17 CAPZA1 GTF2I PAX8 LMBR1L FKBP3 ITGAE AHRR CYP2E1 PNRC1 SMIM3 COX15 NEUROD4 ZXDC ANGEL2 ULK1 CTNNBIP1 SHISA4 HMG20B PABPC4 ZDHHC5 AGBL4 COG2 CD99L2 ZNF410
MMAA ANKEF1 NFU1 ZFR PIBF1 EVI2B ZFAND2A SNU13 PDE4A RAB30 CDO1 ARHGDIA SLC25A51 TM7SF2 HENMT1 PAFAH1B1
